Organism: Rattus norvegicus
Source: Rat Genome Database disease ontology annotations
Evidence codes: ISO sequence orthology

Genes annotated directly (1):
- Shoc2 (SHOC2 leucine-rich repeat scaffold protein): ISO from OMIM; ISO from ClinVar PMID:17576681; ISO PMID:20882035; 2 more

Disease: Noonan syndrome-like disorder with loose anagen hair 1
A Noonan-like syndrome with loose anagen hair that has material basis in heterozygous mutation in the SHOC2 gene on chromosome 10q25.
Identifier: DOID:0080692
Synonyms: Mazzanti syndrome; NSLH; NSLH1; SHOC2-RELATED CONDITION; Tosti syndrome
Parent terms: is a Noonan syndrome-like disorder with loose anagen hair
